Organism: Rattus norvegicus
Source: miEAA, GO Annotations indirect mature

microRNAs (1):
rno-miR-133a-5p

microRNA set: myosin heavy chain binding (GO:0032036)
